Organism: Mus musculus
Source: Alliance of Genome Resources disease annotations
Evidence codes: IEA electronic annotation

Associated genes (1):
- Gtf3c3 (general transcription factor IIIC, polypeptide 3): implicated via orthology, IEA based on GTF3C3 (Hsa)

Disease: neurodevelopmental disorder with dysmorphic facies, brain anomalies, and seizures
An autosomal recessive intellectual developmental disorder characterized by microcephaly, impaired intellectual development, seizures, brain abnormalities seen on MRI, and variable dysmorphic facial features that has material basis in homozygous or compound heterozygous mutation in the GTF3C3 gene on chromosome 2q33.
Identifier: DOID:0070810
Synonyms: NEDFBS
Parent terms: is a autosomal recessive intellectual developmental disorder; is a microcephaly; is a Facies
